Organism: Mus musculus
Source: Mouse Genome Informatics, Mammalian Phenotype annotations of single-gene genotypes

Genes whose perturbation gives this phenotype (23):
- Csf1 (colony stimulating factor 1 (macrophage)): Csf1<op>/Csf1<op> PMID:1262696; Csf1<op>/Csf1<op> PMID:8045348; Csf1<tm1.2Sabw>/Csf1<tm1.2Sabw> PMID:21958845
- hydro: hydro/? PMID:24227694
- Hivep3 (human immunodeficiency virus type I enhancer binding protein 3): Hivep3<tm1Glm>/Hivep3<tm1Glm> PMID:16728642
- Fgr (FGR proto-oncogene, Src family tyrosine kinase): Fgr<Mhdaali18>/Fgr<Mhdaali18> PMID:16964445
- Pkd1 (polycystin 1, transient receptor potential channel interacting): Pkd1<tm2Jzh>/Pkd1<tm2Jzh> PMID:11689485
- Fos (Fos proto-oncogene, AP-1 transcription factor subunit): Fos<tm1Wag>/Fos<tm1Wag> PMID:11069886; Fos<tm1Wag>/Fos<tm1Wag> PMID:1465144; Fos<tm1Wag>/Fos<tm2(Fosl1)Wag> PMID:11069886
- Src (src proto-oncogene, non-receptor tyrosine kinase): Src<tm1Sor>/Src<tm1Sor> PMID:1997203
- Ctsk (cathepsin K): Ctsk<tm1Mbs>/Ctsk<tm1Mbs> PMID:16753017
- Ncor2 (nuclear receptor co-repressor 2): Ncor2<tm1Rev>/Ncor2<tm1Rev> PMID:24191050
- Hspg2 (perlecan (heparan sulfate proteoglycan 2)): Hspg2<tm1Ref>/Hspg2<tm1Ref> PMID:10579729
- Ackr1 (atypical chemokine receptor 1): Ackr1<tm1Pogo>/Ackr1<tm1Pogo> PMID:17416748
- Hbb (hemoglobin beta chain complex): Hbb<tm1.1(HBG1,HBB*)Ryan>/Hbb<+> PMID:19098001
- Lrrk1 (leucine-rich repeat kinase 1): Lrrk1<tm1.1Smo>/Lrrk1<tm1.1Smo> PMID:23526378
- Ccdc154 (coiled-coil domain containing 154): Ccdc154<ntl>/Ccdc154<ntl> PMID:20121924
- Runx2 (runt related transcription factor 2): Runx2<tm1Kish>/Runx2<tm1Kish> PMID:10049712
- Nlrp3 (NLR family, pyrin domain containing 3): Nlrp3<tm3.1Hhf>/Nlrp3<+> PMID:22558291
- Slc37a4 (solute carrier family 37 (glucose-6-phosphate transporter), member 4): Slc37a4<tm1Jyc>/Slc37a4<tm1Jyc> PMID:12925567
- Ifitm5 (interferon induced transmembrane protein 5): Ifitm5<em1Pmof>/Ifitm5<+> PMID:29174564
- Igf2 (insulin-like growth factor 2): Igf2<tm1Snha>/Igf2<+> PMID:21148188
- Clcn7 (chloride channel, voltage-sensitive 7): Clcn7<tm1Tjj>/Clcn7<tm1Tjj> PMID:11207362; Clcn7<tm2Tjj>/Clcn7<tm2Tjj> PMID:11207362
- Col11a1 (collagen, type XI, alpha 1): Col11a1<cho>/Col11a1<cho> PMID:4100752
- Tcirg1 (T cell, immune regulator 1, ATPase, H+ transporting, lysosomal V0 protein A3): Tcirg1<tm1Ypl>/Tcirg1<tm1Ypl> PMID:10581033
- Col2a1 (collagen, type II, alpha 1): Col2a1<tm1Prc>/Col2a1<tm1Prc> PMID:7590256

Further genes annotated to more specific terms (7):
- Stim1 (stromal interaction molecule 1)
- Rin3 (Ras and Rab interactor 3)
- Ppib (peptidylprolyl isomerase B)
- Mir188 (microRNA 188)
- Lgals3 (lectin, galactose binding, soluble 3)
- Ezh2 (enhancer of zeste 2 polycomb repressive complex 2 subunit)
- Tnfsf11 (tumor necrosis factor (ligand) superfamily, member 11)

Phenotype: abnormal bone marrow cavity morphology
any structural anomaly of the medullary cavities of the bones
Identifier: MP:0000065
Synonyms: abnormal bone medullary cavity morphology
Parent terms: is a abnormal bone structure
Child terms with annotated genes: abnormal bone marrow cavity size (7)
